# Devic disease

Organism: Homo sapiens
Source: Enrichr library Rare Diseases AutoRIF ARCHS4 Predictions
Set type: genes associated with a disease
Resource: https://amp.pharm.mssm.edu/geneshot/

Genes (200):
TCIRG1 TNFAIP2 RELB ICAM1 OSCAR PILRA CYTH4 IFIH1 C5AR1 EPSTI1 OASL AMPD3 ADPRH GRN NOD2 HLA-B CTSH CD68 CD40 LY96 SLC15A3 PRKCD C3AR1 HLA-DRB1 RNASE1
SPI1 LAP3 GPR132 CEBPB LGALS9 SAMHD1 TICAM1 PARP10 C1QB MPEG1 TNFRSF1B LITAF NFKB2 HLA-A OAS2 GADD45B TNFSF13 FCER1G CYTH1 NIPAL4 GBP2 ZC3H12A RASSF4 RNF19B PLEKHO2
C1QA CTSZ SLC2A6 TNFAIP8 SIGLEC1 IRF9 CCRL2 DHX58 IFI30 PARP14 SUSD6 TLR8 NR1H3 FOLR2 CD86 NPL MX2 CAPG IRF5 PSAP ADORA2A HELZ2 KMO SLAMF1 HLA-DPA1
RAB7B CYP27A1 CCR5 TOM1 CXCL16 CYBB LCP2 IRAK2 PIK3AP1 IFNGR2 LILRB4 RHOG ACSL1 IRF1 PLEKHO1 GRAMD1A KCNQ1 MS4A7 APOL3 MOB3C HLA-DMA NINJ1 C1QC CD4 STAB1
ITGAX LILRB2 FCGR2B MGAT1 NFKB1 CYBA HCK AOAH THEMIS2 CTSS CD53 HLA-DRB3 SLC43A2 SOCS1 SLCO2B1 MYO9B SRC TAP1 CSF1R SOD2 IRF7 HLA-DPB1 IL1RN CD274 FTL
PARP12 TNFRSF14 FLVCR2 SIRPA TFEB CREG1 ADGRE2 PTPN6 CD14 NCKAP1L SQOR HLA-DMB TRAF1 IFI35 IL27 LYN TNF CTSB LILRB3 TBXAS1 ARAP1 NCF2 SIGLEC9 VAV1 TPP1
TYROBP MMP9 PLAUR HLA-E SOCS3 ARHGAP31 OAS1 PFKFB3 EMILIN2 IL15RA CCR1 NPC2 MYO1G C2 ISG20 IL10RA LILRB1 TNIP1 PIK3R5 UNC93B1 SHFL ACP5 CMKLR1 TLR2 SLAMF7
NCF1C CASP5 EHD1 GPR84 LGMN SBNO2 OGFR TYMP MSC LAPTM5 STX11 ADA2 MMP19 LILRB5 CD163 DRAM1 HCLS1 BCL3 NFKBIE FCGRT VSIG4 CXCL3 PTAFR APOL6 MAN2B1
